# modification of postsynaptic actin cytoskeleton

Organism: Homo sapiens
Source: Gene Ontology annotations
Aspect: biological process
Evidence codes: IDA direct assay; IEA electronic annotation; IMP mutant phenotype

Any process that modifies the structure of a postsynaptic actin cytoskeleton.

Genes annotated directly (1):
- SPTB (spectrin beta, erythrocytic): involved in, IDA (occurs in glutamatergic synapse; occurs in hippocampal formation) PMID:21297961; IMP (occurs in glutamatergic synapse; occurs in hippocampal formation) PMID:21297961

Genes annotated directly: involved in, IEA (11):
ITPKA PFN2 CAP1 WASF1 ABI3 DIXDC1 CFL1 CTTN CTNNA2 WASF3 PFN1

Identifier: GO:0098885
Synonyms: postsynaptic actin cytoskeleton remodelling
Parent terms: is a modification of postsynaptic structure
